Set: Immunoblastic Lymphadenopathy
Species: Homo sapiens
Database: Harmonizome dataset HuGE Navigator Gene-Phenotype Associations
Set type: phenotype
Association: gene-phenotype associations by automated GWAS curation
Measurement: genetic association by text-mining

Genes (9):
- DNMT3A (DNA methyltransferase 3 alpha)
- IDH1 (isocitrate dehydrogenase (NADP(+)) 1)
- IDH2 (isocitrate dehydrogenase (NADP(+)) 2)
- TET2 (tet methylcytosine dioxygenase 2)
- TP53 (tumor protein p53)
- JAK2 (Janus kinase 2)
- ETV6 (ETS variant transcription factor 6)
- CCND3 (cyclin D3)
- STAT3 (signal transducer and activator of transcription 3)
